Disease: ACTH-secreting pituitary adenoma
Species: Drosophila melanogaster
Database: Alliance of Genome Resources disease annotations
Description: A functioning pituitary adenoma that characterized by excess cortisol a primary cause of Cushing's syndrome.
Identifier: DOID:7004
Synonyms: ACTH Producing Pituitary Adenoma; ACTH-producing pituitary adenomas; ACTH-Secreting Pituitary Adenomas; Corticotroph Adenoma; Corticotroph Adenomas; corticotropinoma
Parent terms: is a functioning pituitary adenoma
Evidence codes: IEA electronic annotation

Associated genes (1):
- Usp8 (Ubiquitin specific protease 8): implicated via orthology, IEA based on USP8 (Hsa)
